Human immunodeficiency virus Integrase (HIV IN)
Therapeutic Target Database, successful target

Gene: HIV IN
Synonyms: HIV IN
Class: Integrase
EC number: EC 2.7.7.-
Function: Gag-Pol polyprotein: Mediates, with Gag polyprotein, the essential events in virion assembly, including binding the plasma membrane, making the protein-protein interactions necessary to create spherical particles, recruiting the viral Env proteins, and packaging the genomic RNA via direct interactions with the RNA packaging sequence (Psi). Gag-Pol polyprotein may regulate its own translation, by the binding genomic RNA in the 5'-UTR. At low concentration, the polyprotein would promote translation, whereas at high concentration, the polyprotein would encapsidate genomic RNA and then shut off translation.

Drugs by highest clinical status
Approved: Dolutegravir (modulator); Raltegravir (modulator); Elvitegravir (modulator); Bictegravir, emtricitabine and tenofovir alafenamide (inhibitor)
Phase 3: GSK1265744 (inhibitor)
Phase 2: S-1360 (inhibitor); S-364735 (inhibitor)
Phase 1: C-2507 (inhibitor); Acriflavine (modulator); S-265744 LAP (inhibitor); VH4524184
Discontinued in Phase 1: JTK-656 (inhibitor)
Terminated: AR177 (inhibitor); GS-9160 (inhibitor)
Investigative: L-708,906 (inhibitor); Dicaffeoylquinic acids (inhibitor); Dicaffeoyltartaric acids (inhibitor); V-165 (inhibitor); L-731,988 (inhibitor); L17 (inhibitor); Purpurin (inhibitor)
